Organism: Homo sapiens
Source: Enrichr library DisGeNET
Set type: genes associated with a disease
Resource: https://www.disgenet.org

Genes (231):
GGT2P APOA5 TNF TGFB1 DEFA3 TNFRSF11B SERPINC1 SOD2 ID2 LDLRAP1 KL WDHD1 ALOX5 ALB CD68 PPARG APC ADRB3 MIR24-1 UCP1 GREB1 APRT SERPINF2 SDC2 GGTLC5P
HSPG2 GGTLC3 CYP3A51P MIR33A MIR143 EPHB2 MMP3 PTH CCN3 ANGPTL3 ACTN4 LEP SLC27A1 NAMPT GLB1 MTTP ADAMTS7 ACHE OLR1 IL6 HIF1A NR1I2 SREBF2 CD40 LDLR
HMGCR APOE INPP5F JPH3 YWHAZ MIR29A F5 ACE NPC1L1 BUD13 ACADSB CYP2D6 LYZ LPA APOF IRF6 MIR30C1 CYP7A1 HDL3 IL1B FGF21 LIPA MIR210 RPL10 DISC1
MAPK1 CP MIR126 VLDLR MIR107 CAD SERPIND1 MIR27B ZMPSTE24 GH1 SAA1 CYP2C9 SDC1 LIPC BCHE PON1 NT5E ADIPOQ LPL EEF1A2 CCL2 CNBP NPHS2 FABP2 NEDD4
G6PC1 APOC1 SERPINB2 GLA GFPT1 MYO5A KLRK1 ELF3 AKR1B1 MMP14 CEL PRH1 CETP DECR1 PIK3C2G F2 NEIL1 ABCA1 HELZ2 PPBP HP MYLK LMNA APOA2 FSD1L
CCR2 RAB27A BAX DGAT1 NOS3 CCR5 AS3MT C5AR2 VEGFA F7 PLA2G7 SLCO1B1 RPSA TLR2 CYP19A1 LCAT DCAF17 APOB CYP27A1 LMX1B TNFRSF12A NPHS1 C3 CDCP1 ZPR1
TXNIP SREBF1 OSM CDC73 GGT1 DOCK7 PPARA ACSL5 PLG PTPRA SHC1 IL17A LPAL2 PPARGC1B ADRB2 VCAM1 APOC2 NR1H4 ACSL3 PRH2 KIDINS220 CRP ABCG5 ARSA CPE
SOAT1 FSD1 AHR AGL CHIT1 MVP RGN LRP1 SLC37A4 TFG ABCB1 MAGEE1 SERPINA13P HSD11B1 IRS1 KLRC4-KLRK1 PTGS1 CD36 PYGL ACAT1 CCL5 LEPR APOA4 MIR30C2 APOA1
TRH GALNT2 GCG TNFRSF25 ABCG8 CCR7 SAA3P SMARCD1 CNR1 ASRGL1 PCSK9 CHDH USF1 CYP2C19 ESRRA NANOS3 PLA2G1B PAEP SLC2A4 APOBEC1 PLB1 HFE CDH13 CASP1 REN
ANGPTL4 PLXNA1 GGTLC4P APOC3 ADM SERPINE1

Gene set: Hyperlipidemia
